Organism: Homo sapiens
Source: miEAA, miRBase Seed family mature

microRNAs (1):
- hsa-miR-223-5p

microRNA set: GUGUAUU
